Organism: Homo sapiens
Source: Human Phenotype Ontology gene annotations

Genes with this phenotype in their diseases (3):
- EXTL3 (exostosin like glycosyltransferase 3): Skeletal dysplasia-T-cell immunodeficiency-developmental delay syndrome (ORPHA:508533, occasional); immunoskeletal dysplasia with neurodevelopmental abnormalities (OMIM:617425, occasional)
- COL2A1 (collagen type II alpha 1 chain): Spondyloepiphyseal dysplasia congenita (ORPHA:94068, occasional); Spondyloepimetaphyseal dysplasia congenita, Strudwick type (ORPHA:93346, frequent)
- NOTCH2 (notch receptor 2): acroosteolysis dominant type (OMIM:102500)

Phenotype: Cervical instability
Identifier: HP:0008462
Parent terms: is a Spinal instability
